Organism: Macaca mulatta
Source: Gene Ontology annotations
Aspect: molecular function
Evidence codes: IBA biological aspect of ancestor; IEA electronic annotation

Genes annotated directly (1):
- TGDS: enables, IEA; IBA

GO term: dTDP-glucose 4,6-dehydratase activity
Catalysis of the reaction: dTDP-glucose = dTDP-4-dehydro-6-deoxy-alpha-D-glucose + H2O.
Identifier: GO:0008460
Parent terms: is a hydro-lyase activity
